CSTB
Homo sapiens, miEAA, NPInter mature

microRNAs (39):
hsa-miR-501-3p hsa-miR-377-3p hsa-miR-1252-5p hsa-miR-539-5p hsa-miR-502-5p hsa-miR-513b-5p hsa-miR-664a-3p hsa-miR-3064-3p hsa-miR-218-1-3p hsa-miR-646 hsa-miR-551b-3p hsa-miR-519b-3p hsa-miR-518c-3p hsa-miR-125b-2-3p hsa-miR-21-3p hsa-miR-32-3p hsa-miR-590-3p hsa-miR-223-3p hsa-miR-506-3p hsa-miR-519a-3p hsa-miR-27b-3p hsa-miR-4311 hsa-miR-7-2-3p hsa-miR-370-3p hsa-miR-877-3p
hsa-miR-4644 hsa-miR-143-3p hsa-miR-133b hsa-miR-224-5p hsa-miR-651-5p hsa-miR-519c-3p hsa-miR-124-3p hsa-miR-556-3p hsa-miR-455-3p hsa-miR-127-3p hsa-miR-379-3p hsa-miR-149-3p hsa-miR-324-3p hsa-miR-1913
